# deoxyguanosine catabolic process

Organism: Candida albicans SC5314
Source: Gene Ontology annotations
Aspect: biological process
Evidence codes: IBA biological aspect of ancestor

The chemical reactions and pathways resulting in the breakdown of deoxyguanosine, a nucleoside consisting of the base guanine and the sugar deoxyribose.

Genes annotated directly (1):
- PNP1 (purine-nucleoside phosphorylase): involved in, IBA

Identifier: GO:0006161
Synonyms: deoxyguanosine breakdown; deoxyguanosine catabolism; deoxyguanosine degradation
Parent terms: is a 2'-deoxyribonucleoside catabolic process; is a purine deoxyribonucleoside catabolic process
